Organism: Canis lupus familiaris
Source: Gene Ontology annotations
Aspect: molecular function
Evidence codes: IBA biological aspect of ancestor; IEA electronic annotation

Genes annotated directly (1):
- CBS: enables, IEA; IBA

GO term: cystathionine beta-synthase activity
Catalysis of the reaction: L-serine + L-homocysteine = cystathionine + H2O.
Identifier: GO:0004122
Parent terms: is a hydro-lyase activity
